# IL-5 Signaling Pathway(Homo sapiens)

Organism: Homo sapiens
Source: Harmonizome dataset WikiPathways Pathways 2014
Set type: pathway

Genes (40):
- RAF1 (Raf-1 proto-oncogene, serine/threonine kinase)
- IL5RA (interleukin 5 receptor subunit alpha)
- STAT3 (signal transducer and activator of transcription 3)
- BCL2 (BCL2 apoptosis regulator)
- JUN (Jun proto-oncogene, AP-1 transcription factor subunit)
- KRAS (KRas proto-oncogene, GTPase)
- BTK (Bruton tyrosine kinase)
- MAPK3 (mitogen-activated protein kinase 3)
- IL2 (interleukin 2)
- MAP2K2 (mitogen-activated protein kinase kinase 2)
- SYK (spleen associated tyrosine kinase)
- ELK1 (ETS transcription factor ELK1)
- MAP2K1 (mitogen-activated protein kinase kinase 1)
- RPS6KB2 (ribosomal protein S6 kinase B2)
- STAT5B (signal transducer and activator of transcription 5B)
- STAT5A (signal transducer and activator of transcription 5A)
- STAT1 (signal transducer and activator of transcription 1)
- RPS6KA1 (ribosomal protein S6 kinase A1)
- GSK3B (glycogen synthase kinase 3 beta)
- SPRED1 (sprouty related EVH1 domain containing 1)
- RPS6KB1 (ribosomal protein S6 kinase B1)
- MAPK1 (mitogen-activated protein kinase 1)
- CSF2RB (colony stimulating factor 2 receptor subunit beta)
- PIK3R2 (phosphoinositide-3-kinase regulatory subunit 2)
- MYC (MYC proto-oncogene, bHLH transcription factor)
- PIK3R1 (phosphoinositide-3-kinase regulatory subunit 1)
- JAK1 (Janus kinase 1)
- GRB2 (growth factor receptor bound protein 2)
- GSK3A (glycogen synthase kinase 3 alpha)
- FOXO3 (forkhead box O3)
- RPS6 (ribosomal protein S6)
- PTPN11 (protein tyrosine phosphatase non-receptor type 11)
- MAPT (microtubule associated protein tau)
- AKT1 (AKT serine/threonine kinase 1)
- FOS (Fos proto-oncogene, AP-1 transcription factor subunit)
- PIK3CG (phosphatidylinositol-4,5-bisphosphate 3-kinase catalytic subunit gamma)
- JAK2 (Janus kinase 2)
- SOS1 (SOS Ras/Rac guanine nucleotide exchange factor 1)
- SHC1 (SHC adaptor protein 1)
- LYN (LYN proto-oncogene, Src family tyrosine kinase)

Link: http://www.wikipathways.org/instance/WP127_r78498
